Organism: Homo sapiens
Source: GenCC gene-disease validity submissions

Genes (1):
- GLA (galactosidase alpha): definitive (x-linked, ClinGen) PMID:2539398 PMID:6020428; strong (x-linked, Genomics England PanelApp); strong (x-linked, Labcorp Genetics (formerly Invitae)) PMID:10666480 PMID:12175777; supportive (x-linked, Orphanet) PMID:20301469; 2 more

Disease: Fabry disease
Identifier: MONDO:0010526
